Organism: Homo sapiens
Source: DSigDB
Evidence: approved drug, PubChem bioassay activity

Targets (3):
- CYP1A2 (cytochrome P450 family 1 subfamily A member 2)
- ESR1 (estrogen receptor 1): Potency 5.3984 uM
- MCL1 (MCL1 apoptosis regulator, BCL2 family member)

Compound: ethionamide
